# proximal/distal pattern formation involved in pronephric nephron development

Organism: Xenopus laevis
Source: Gene Ontology annotations
Aspect: biological process
Evidence codes: IMP mutant phenotype; ISS sequence or structural similarity

The regionalization process in which specific areas of cell differentiation are determined along a proximal/distal axis of the pronephros.

Genes annotated directly (5):
- irx3.L (iroquois homeobox 3 L homeolog): acts upstream of or within, IMP PMID:17875669; IMP PMID:18715948
- mecom.S (MDS1 and EVI1 complex locus S homeolog): acts upstream of or within, ISS
- hey1.S (hes related family bHLH transcription factor with YRPW motif 1 S homeolog): acts upstream of or within, IMP PMID:16818449
- irx1.S (iroquois homeobox 1 S homeolog): acts upstream of or within, ISS
- irx1.L (iroquois homeobox 1 L homeolog): acts upstream of or within, IMP PMID:18715948

Further genes annotated to more specific terms (1):
- wt1.S (WT1 transcription factor S homeolog)

Identifier: GO:0072196
Synonyms: pronephros proximal/distal pattern formation
Parent terms: is a proximal/distal pattern formation involved in nephron development; part of pronephric nephron development
Child terms with annotated genes: specification of pronephric proximal tubule identity (1)
